# Horizontal cell, Eye

Organism: Homo sapiens
Source: CellMarker 2.0
Tissue: Eye
Condition: normal

Marker genes (1):
- SEPTIN4 (septin 4): experiment (PMID 31848347)

Cell Ontology: CL:0000745
Papers: Single-nuclei RNA-seq on human retinal tissue provides improved transcriptome profiling. Nature communications 2019 (PMID 31848347)
